GO term: protein-L-isoaspartate (D-aspartate) O-methyltransferase activity
Species: Xenopus laevis
Database: Gene Ontology annotations
Description: Catalysis of the reaction: S-adenosyl-L-methionine + protein L-beta-aspartate = S-adenosyl-L-homocysteine + protein L-beta-aspartate methyl ester.
Identifier: GO:0004719
Parent terms: is a S-adenosylmethionine-dependent methyltransferase activity; is a protein carboxyl O-methyltransferase activity
Aspect: molecular function
Evidence codes: IEA electronic annotation

Genes annotated directly (3):
- pcmtd2.L (protein-L-isoaspartate (D-aspartate) O-methyltransferase domain containing 2 L homeolog): enables, IEA
- pcmt1.L (protein-L-isoaspartate (D-aspartate) O-methyltransferase L homeolog): enables, IEA
- XB5997770.L (uncharacterized XB5997770 L homeolog): enables, IEA
